GO term: mitochondrial transcription factor activity
Species: Dictyostelium discoideum
Database: Gene Ontology annotations
Description: Interacting with the mitochondrial promoter DNA to modulate transcription by the mitochondrial RNA polymerase.
Identifier: GO:0034246
Synonyms: mitochondrial polymerase transcription factor activity; mitochondrial RNA polymerase binding promoter specificity activity; mitochondrial RNA polymerase core promoter proximal region sequence-specific DNA binding transcription factor activity; mitochondrial RNA polymerase core promoter sequence-specific DNA binding transcription factor activity; mitochondrial RNA polymerase transcription factor activity, sequence-specific DNA binding; mitochondrial sequence-specific DNA binding transcription factor activity
Parent terms: is a transcription regulator activity
Aspect: molecular function
Evidence codes: IBA biological aspect of ancestor

Genes annotated directly (1):
- DDB_G0286199 (hypothetical protein): enables, IBA
